Oct-1
Homo sapiens, Harmonizome dataset MotifMap Predicted Transcription Factor Targets

Set type: transcription factor
Association: target gene-transcription factor associations predicted using known transcription factor binding site motifs
Measurement: association by computational motif search

Genes (131):
- H2BC3 (H2B clustered histone 3)
- PLD5 (phospholipase D family member 5)
- MEIS1 (Meis homeobox 1)
- SH3GL3 (SH3 domain containing GRB2 like 3, endophilin A3)
- TAFA1 (TAFA chemokine like family member 1)
- MIR548AV (microRNA 548av)
- TMEM54 (transmembrane protein 54)
- ADGRL2 (adhesion G protein-coupled receptor L2)
- ANKRD29 (ankyrin repeat domain 29)
- CCDC107 (coiled-coil domain containing 107)
- SPRED1 (sprouty related EVH1 domain containing 1)
- PLPPR2 (phospholipid phosphatase related 2)
- POLR2A (RNA polymerase II subunit A)
- CADM2 (cell adhesion molecule 2)
- ZEB2-AS1 (ZEB2 antisense RNA 1)
- MIR9-1HG (MIR9-1 host gene)
- GPM6A (glycoprotein M6A)
- CDK2 (cyclin dependent kinase 2)
- E2F3 (E2F transcription factor 3)
- HOXA1 (homeobox A1)
- PRRC2A (proline rich coiled-coil 2A)
- LOC100132078 (uncharacterized LOC100132078)
- CSF3 (colony stimulating factor 3)
- LINC00701 (long independently transcribed non-coding RNA 701)
- CACHD1 (cache domain containing 1)
- KIF26B (kinesin family member 26B)
- EMC3 (ER membrane protein complex subunit 3)
- PRRX1 (paired related homeobox 1)
- LOC100505835
- KCTD6 (potassium channel tetramerization domain containing 6)
- NFE2L1 (NFE2 like bZIP transcription factor 1)
- ZFPM2 (zinc finger protein, FOG family member 2)
- SUCNR1 (succinate receptor 1)
- BANK1 (B cell scaffold protein with ankyrin repeats 1)
- CADM1 (cell adhesion molecule 1)
- MAST2 (microtubule associated serine/threonine kinase 2)
- ZIC1 (Zic family zinc finger 1)
- ZNF521 (zinc finger protein 521)
- ID2 (inhibitor of DNA binding 2)
- DLX6 (distal-less homeobox 6)
- GADD45A (growth arrest and DNA damage inducible alpha)
- SPIB (Spi-B transcription factor)
- PTPRD (protein tyrosine phosphatase receptor type D)
- TBXAS1 (thromboxane A synthase 1)
- STAC3 (SH3 and cysteine rich domain 3)
- TMEM150A (transmembrane protein 150A)
- PTCH1 (patched 1)
- IL25 (interleukin 25)
- SRF (serum response factor)
- SRGAP2 (SLIT-ROBO Rho GTPase activating protein 2)
- MAP2K6 (mitogen-activated protein kinase kinase 6)
- SMARCA1 (SNF2 related chromatin remodeling ATPase 1)
- CSRNP3 (cysteine and serine rich nuclear protein 3)
- OMG (oligodendrocyte myelin glycoprotein)
- RNU11 (RNA, U11 small nuclear)
- TOP1 (DNA topoisomerase I)
- PTEN (phosphatase and tensin homolog)
- FLJ16124
- NEUROG1 (neurogenin 1)
- LOC643355
- ARB2A (ARB2 cotranscriptional regulator A)
- SREBF2 (sterol regulatory element binding transcription factor 2)
- NXPH1 (neurexophilin 1)
- GPR150 (G protein-coupled receptor 150)
- TCF4 (transcription factor 4)
- TNRC6B (trinucleotide repeat containing adaptor 6B)
- SMARCA2 (SWI/SNF related BAF chromatin remodeling complex subunit ATPase 2)
- H2BC9 (H2B clustered histone 9)
- CPS1 (carbamoyl-phosphate synthase 1)
- PAX2 (paired box 2)
- TMEM39B (transmembrane protein 39B)
- MIR3175 (microRNA 3175)
- SPOCD1 (SPOC domain containing 1)
- MIR548I4 (microRNA 548i-4)
- H2AC20 (H2A clustered histone 20)
- ATXN1 (ataxin 1)
- POU2F1 (POU class 2 homeobox 1)
- KIAA1217 (KIAA1217)
- SPIC (Spi-C transcription factor)
- AKAP1 (A-kinase anchoring protein 1)
- ITSN1 (intersectin 1)
- PCGEM1 (PCGEM1 prostate-specific transcript)
- SCARNA16 (small Cajal body-specific RNA 16)
- INTS6L (integrator complex subunit 6 like)
- LCOR (ligand dependent nuclear receptor corepressor)
- DOCK2 (dedicator of cytokinesis 2)
- PRKG1-AS1 (PRKG1 antisense RNA 1)
- GRIA2 (glutamate ionotropic receptor AMPA type subunit 2)
- TSC22D3 (TSC22 domain family member 3)
- MAP3K8 (mitogen-activated protein kinase kinase kinase 8)
- SYNPR (synaptoporin)
- LYN (LYN proto-oncogene, Src family tyrosine kinase)
- KRTAP7-1 (keratin associated protein 7-1)
- FOXN1 (forkhead box N1)
- NRON (non-coding repressor of NFAT)
- MID1IP1 (MID1 interacting protein 1)
- NUDT14 (nudix hydrolase 14)
- LOC284080
- HOXD-AS2 (HOXD cluster antisense RNA 2)
- QTMAN (queuosine-tRNA mannosyltransferase)
- LIPG (lipase G, endothelial type)
- SMTN (smoothelin)
- WNT6 (Wnt family member 6)
- CDC25B (cell division cycle 25B)
- ELF3 (E74 like ETS transcription factor 3)
- LOC400620
- CNTN1 (contactin 1)
- ATF7IP (activating transcription factor 7 interacting protein)
- SLEAR (STAT1 regulated ILF2 complex interacting lncRNA)
- DNAJC1 (DnaJ heat shock protein family (Hsp40) member C1)
- CAMTA2 (calmodulin binding transcription activator 2)
- VPREB3 (V-set pre-B cell surrogate light chain 3)
- MIR591 (microRNA 591)
- HMX2 (H6 family homeobox 2)
- FBXO24 (F-box protein 24)
- GPD2 (glycerol-3-phosphate dehydrogenase 2)
- IGSF21 (immunoglobin superfamily member 21)
- MIR4280 (microRNA 4280)
- NR2F2-AS1 (NR2F2 antisense RNA 1)
- PDZRN4 (PDZ domain containing ring finger 4)
- ANKRD13A (ankyrin repeat domain 13A)
- MYO3B (myosin IIIB)
- PROX1 (prospero homeobox 1)
- H2AC6 (H2A clustered histone 6)
- ATP1B2 (ATPase Na+/K+ transporting subunit beta 2)
- BAZ2A (bromodomain adjacent to zinc finger domain 2A)
- SLC39A13 (solute carrier family 39 member 13)
- EDN1 (endothelin 1)
- SNORD81 (small nucleolar RNA, C/D box 81)
- H2BC18 (H2B clustered histone 18)
- MIR548F2 (microRNA 548f-2)
